Organism: Homo sapiens
Source: Harmonizome dataset HMDB Metabolites of Enzymes
Set type: metabolite
Association: protein-metabolite associations by manual literature curation
Measurement: association by literature curation

Genes (80):
- PLSCR3 (phospholipid scramblase 3)
- PIGW (phosphatidylinositol glycan anchor biosynthesis class W)
- PLEKHA8 (pleckstrin homology domain containing A8)
- PLCG1 (phospholipase C gamma 1)
- PIP4P2 (phosphatidylinositol-4,5-bisphosphate 4-phosphatase 2)
- PIK3C3 (phosphatidylinositol 3-kinase catalytic subunit type 3)
- PITPNM3 (PITPNM family member 3)
- PLCH1 (phospholipase C eta 1)
- PLCH2 (phospholipase C eta 2)
- ATP11A (ATPase phospholipid transporting 11A)
- ATP8A1 (ATPase phospholipid transporting 8A1)
- PIP4P1 (phosphatidylinositol-4,5-bisphosphate 4-phosphatase 1)
- PLCD3 (phospholipase C delta 3)
- PIGH (phosphatidylinositol glycan anchor biosynthesis class H)
- PLCB1 (phospholipase C beta 1)
- PLCXD3 (phosphatidylinositol specific phospholipase C X domain containing 3)
- ATP10D (ATPase phospholipid transporting 10D (putative))
- PIK3CB (phosphatidylinositol-4,5-bisphosphate 3-kinase catalytic subunit beta)
- ATP8A2 (ATPase phospholipid transporting 8A2)
- PLCB2 (phospholipase C beta 2)
- PLCE1 (phospholipase C epsilon 1)
- ACAP1 (ArfGAP with coiled-coil, ankyrin repeat and PH domains 1)
- ATP10B (ATPase phospholipid transporting 10B (putative))
- PLCXD1 (phosphatidylinositol specific phospholipase C X domain containing 1)
- PIGT (phosphatidylinositol glycan anchor biosynthesis class T)
- ATP8B1 (ATPase phospholipid transporting 8B1)
- PIGM (phosphatidylinositol glycan anchor biosynthesis class M)
- ATP8B3 (ATPase phospholipid transporting 8B3)
- PIK3CA (phosphatidylinositol-4,5-bisphosphate 3-kinase catalytic subunit alpha)
- PIGQ (phosphatidylinositol glycan anchor biosynthesis class Q)
- PLCG2 (phospholipase C gamma 2)
- TPTE2 (transmembrane phosphoinositide 3-phosphatase and tensin homolog 2)
- PLA1A (phospholipase A1 member A)
- ATP11C (ATPase phospholipid transporting 11C (ATP11C blood group))
- PITPNB (phosphatidylinositol transfer protein beta)
- PIGA (phosphatidylinositol glycan anchor biosynthesis class A)
- PLTP (phospholipid transfer protein)
- PLSCR5 (phospholipid scramblase family member 5)
- PLCZ1 (phospholipase C zeta 1)
- PIK3CD (phosphatidylinositol-4,5-bisphosphate 3-kinase catalytic subunit delta)
- PITPNC1 (phosphatidylinositol transfer protein cytoplasmic 1)
- PLCD4 (phospholipase C delta 4)
- PTEN (phosphatase and tensin homolog)
- PIGX (phosphatidylinositol glycan anchor biosynthesis class X)
- PLCB4 (phospholipase C beta 4)
- INPP5D (inositol polyphosphate-5-phosphatase D)
- CAVIN2 (caveolae associated protein 2)
- PIK3CG (phosphatidylinositol-4,5-bisphosphate 3-kinase catalytic subunit gamma)
- PIGB (phosphatidylinositol glycan anchor biosynthesis class B)
- PLSCR2 (phospholipid scramblase 2)
- PIGF (phosphatidylinositol glycan anchor biosynthesis class F)
- PTDSS1 (phosphatidylserine synthase 1)
- PIGG (phosphatidylinositol glycan anchor biosynthesis class G (EMM blood group))
- PIGO (phosphatidylinositol glycan anchor biosynthesis class O)
- ATP11B (ATPase phospholipid transporting 11B (putative))
- PLCD1 (phospholipase C delta 1)
- INPPL1 (inositol polyphosphate phosphatase like 1)
- ATP10A (ATPase phospholipid transporting 10A (putative))
- ATP8B4 (ATPase phospholipid transporting 8B4 (putative))
- PLSCR4 (phospholipid scramblase 4)
- PLCXD2 (phosphatidylinositol specific phospholipase C X domain containing 2)
- PLSCR1 (phospholipid scramblase 1)
- PLCB3 (phospholipase C beta 3)
- PISD (phosphatidylserine decarboxylase)
- PIGL (phosphatidylinositol glycan anchor biosynthesis class L)
- PIGS (phosphatidylinositol glycan anchor biosynthesis class S)
- ATP8B2 (ATPase phospholipid transporting 8B2)
- PIGC (phosphatidylinositol glycan anchor biosynthesis class C)
- PITPNA (phosphatidylinositol transfer protein alpha)
- PITPNM2 (phosphatidylinositol transfer protein membrane associated 2)
- PREX1 (phosphatidylinositol-3,4,5-trisphosphate dependent Rac exchange factor 1)
- ATP9A (ATPase phospholipid transporting 9A)
- PIGZ (phosphatidylinositol glycan anchor biosynthesis class Z (Gwada blood group))
- PIGV (phosphatidylinositol glycan anchor biosynthesis class V)
- PITPNM1 (phosphatidylinositol transfer protein membrane associated 1)
- ASAP1 (ArfGAP with SH3 domain, ankyrin repeat and PH domain 1)
- PTDSS2 (phosphatidylserine synthase 2)
- PIGU (phosphatidylinositol glycan anchor biosynthesis class U)
- PIGN (phosphatidylinositol glycan anchor biosynthesis class N)
- PIGY (phosphatidylinositol glycan anchor biosynthesis class Y)

Gene set: PIP(16:1(9Z)/18:1(9Z))
Link: http://www.hmdb.ca/metabolites/HMDB09942
